Organism: Homo sapiens
Source: ChEA3 tissue library, colon
Content: genes co-expressed with the factor in samples of this tissue

Co-expressed genes (300):
SCO1, LETM1, RDH13, MAEA, KIF22, ACSF3, TTLL12, MYO19, TSEN54, LRR1, DEPDC5, FANCD2, PDSS1, POLE, BDH1, E2F8, DNAJC11, QRSL1, ATP5F1A, HR, ARMC7, MRPS18B, AFG3L2, MESP2, MCM5,
PLPP2, DYNC2I2, OVOL2, RP11-644F5.10, ATG4D, DNAJA3, MRPS5, THOP1, TEDC1, E4F1, MRPS34, SPC24, MTARC1, BCAT2, COG8, GRSF1, PGAM5, SURF6, CIAO3, CNOT10, LRRC45, CHEK2, METTL2A, MMACHC, FBXL6,
DTWD2, TNK1, MRPS16, ESCO2, WDR55, PRORP, CHAF1A, SFXN4, ZBTB7C, TACO1, NDUFS3, ZNF787, GSTZ1, TTF2, DMRT2, GPATCH1, PTCD1, TRIM27, TONSL, ORC1, PROM2, HES2, ALKBH4, UQCRFS1, ESRP2,
DLAT, ZNF575, NT5C, MTFP1, LMNB1, COA7, GINS2, HDHD5, GSTO2, CHAF1B, FASTKD1, GRIN1, EXOSC2, CLN6, WDR12, CEP152, CLN3, POLR3E, SFXN1, FOXRED1, CLCN2, GTPBP3, POLRMT, SKA1, GCN1,
DCAF4, L3MBTL2, RFC5, MRRF, DDT, TMPO, MCM3, ADAT2, TTC38, DGLUCY, PPIH, TOMM22, CKMT1B, PSMG3, FASTKD4, MCAT, HAUS8, GEN1, NUP85, PCCB, KIF18B, UMPS, RP5-862P8.2, PASK, RPSA,
BIRC5, PRR22, CDT1, C1orf174, FEM1A, MORN1, SLC25A33, TERT, RP11-831F12.3, GTSE1, GPHN, NOL9, TIMM44, TELO2, MRPS25, KLHDC4, FXN, CACTIN, VARS2, DHX35, HMGB2, PHB2, ZNF887P, EPN3, DDX55,
PRR5, SLC16A1, EXO1, SLC25A10, PPP4R3A, DUS3L, CLUH, SACK1F, UNG, TAMM41, MRPL38, QTRT2, MRM1, NDUFV1, BUB1B, SCAP, PAK6, MCM10, OTUD7A, SHQ1, MUTYH, GINS3, PICK1, NELFA, POLR1A,
NIPAL1, STIL, MTMR8, NDUFA9, CHCHD10, RPUSD3, HARS2, C9orf40, ATP5F1D, DNAI4, PKMYT1, PLEKHJ1, TAF5, SAPCD2, ZNF121, NR2C2AP, LARS2, MCM4, NDUFAF5, HNRNPAB, PIF1, NUP50, ATP5PB, LMNB2, SLC29A2,
ELAC1, WDR76, EIF3K, EXPH5, UHRF1, USP43, WDR90, STEAP3, LIG1, COX10, NLRP2, ABHD15, ZNF7, EEF1AKMT2, SFPQ, TMEM177, NSUN5, MRPL35, CEP78, MIGA2, KRI1, PWWP2B, MCRIP2, CTDP1, TMEM170A,
ZWINT, LGALSL, SLC25A26, MPST, TRUB2, CCHCR1, POLR3A, PCNT, NVL, PBK, TFAP4, CHTF18, MED18, CYB561A3, GMEB1, ANAPC7, TUBGCP4, B4GALNT2, NDUFAF6, SART3, CCNF, CEP85, IFRD2, CA12, SDHB,
NRDE2, FBXL18, RECQL4, ADAT3, LINS1, H2AC11, PXMP2, SNORC, IMPA2, XRCC3, H2AC13, TTPA, TRIM11, FAIM, YBX2, TRAPPC14, PWP2, PHF7, SFMBT1, SHMT1, RRP7A, NSD2, GLB1L2, TEDC2, ECSIT,
MTIF2, IMMT, CCNA2, NUDT16L1, MTPAP, ATAD3B, ZDHHC23, SAMD1, SH2D3A, SEH1L, NDUFS1, RRP7BP, ADH1C, ARHGEF39, ZNF367, NDUFAB1, TEKT5, NOP14, NF2, METTL3, PAXIP1, PDCD11, LONP1, ACO2, RAD51

Transcription factor: E2F2 (E2F transcription factor 2)
